NAT10 (Homo sapiens): relations recorded in curated interaction databases

NAT10 interacts with AATF (BioGRID) [PMID 31363146, 33961781]; ABCE1 (BioGRID) [PMID 25659154]; ABCF2 (BioGRID) [PMID 26344197]; ABT1 (BioGRID) [PMID 33961781]; ACE2 (BioGRID) [PMID 36057605]; ADARB1 (BioGRID) [PMID 32433965]; AGO1 (IntAct) [PMID 17932509]; ANLN (BioGRID) [PMID 31586073]; ANOS1 (BioGRID) [PMID 33961781]; APEX1 (BioGRID) [PMID 34079125]; APOBEC3C (BioGRID) [PMID 33961781]; AURKAIP1 (IntAct/BioGRID) [PMID 29568061]; AURKB (IntAct/BioGRID) [PMID 29568061, 31586073]; AXL (IntAct/BioGRID) [PMID 35384245]; BAG2 (IntAct) [PMID 25036637]; BIRC3 (BioGRID) [PMID 30948266]; BMI1 (IntAct/BioGRID) [PMID 24457600, 34316702]; BRCA1 (BioGRID) [PMID 25184681, 26831064]; BRD2 (BioGRID) [PMID 30554943, 31753913]; BRD3 (BioGRID) [PMID 30554943]; BRD4 (BioGRID) [PMID 32416067]; BRD7 (BioGRID) [PMID 30940648]; C12orf43 (BioGRID) [PMID 33961781]; C1orf131 (BioGRID) [PMID 26472760]; CACYBP (IntAct) [PMID 25036637].
NAT10 interacts with CAND1 (IntAct/BioGRID) [PMID 21145461]; CANX (IntAct/BioGRID) [PMID 29568061]; CBX6 (BioGRID) [PMID 33961781]; CCDC137 (BioGRID) [PMID 33961781]; CCDC140 (BioGRID) [PMID 33961781]; CD2BP2 (BioGRID) [PMID 34133714]; CDC14B (IntAct/BioGRID) [PMID 27880917]; CDC34 (BioGRID) [PMID 29564676]; CDC5L (IntAct/BioGRID) [PMID 20467437]; CDK7 (IntAct/BioGRID) [PMID 29568061]; CDKL2 (IntAct/BioGRID) [PMID 32707033]; CENATAC (BioGRID) [PMID 31722219]; CFTR (IntAct) [PMID 36012204]; CHCHD1 (BioGRID) [PMID 32877691]; CHD3 (BioGRID) [PMID 28977666]; CHD4 (BioGRID) [PMID 28977666]; CHMP4B (BioGRID) [PMID 31586073]; CHMP4C (BioGRID) [PMID 31586073]; CIT (BioGRID) [PMID 31586073]; CMYA5 (IntAct) [PMID 19343720]; CSNK2A2 (IntAct/BioGRID) [PMID 32707033]; CUL1 (IntAct/BioGRID) [PMID 21145461]; CUL3 (IntAct/BioGRID) [PMID 21145461]; CUL7 (BioGRID) [PMID 24711643, 31343991]; DCAF13 (BioGRID) [PMID 29499938].
NAT10 interacts with DCPS (BioGRID) [PMID 29478914]; DDRGK1 (BioGRID) [PMID 32160526, 32807901]; DDX18 (BioGRID) [PMID 26344197]; DDX23 (BioGRID) [PMID 34079125]; DGCR8 (BioGRID) [PMID 22939629]; DHX37 (BioGRID) [PMID 22939629, 26344197]; DHX40 (BioGRID) [PMID 34079125]; DNAJC9 (BioGRID) [PMID 33957083]; DPP4 (BioGRID) [PMID 34709727]; E2F3 (IntAct) [PMID 22157815]; ECT2 (BioGRID) [PMID 31586073]; EED (BioGRID) [PMID 24457600]; EIF2AK2 (IntAct/BioGRID) [PMID 32707033]; EIF3E (IntAct/BioGRID) [PMID 26496610]; EIF4G1 (BioGRID) [PMID 26344197]; EP300 (BioGRID) [PMID 33742100]; ESR1 (IntAct/BioGRID) [PMID 21182205, 26487511, 33731348]; ESR2 (IntAct) [PMID 21182203]; FANCD2 (BioGRID) [PMID 31180492]; FBL (IntAct/BioGRID) [PMID 29568061, 34079125]; FBXW11 (BioGRID) [PMID 25900982]; FBXW7 (BioGRID) [PMID 33658012]; FGF13 (BioGRID) [PMID 33961781]; FGF8 (IntAct/BioGRID) [PMID 28514442]; FGFBP1 (BioGRID) [PMID 33961781].
NAT10 interacts with FKBP5 (BioGRID) [PMID 35271311]; FLT3 (IntAct/BioGRID) [PMID 35384245]; FMR1 (IntAct) [PMID 32525608]; FN1 (IntAct/BioGRID) [PMID 19738201]; FZR1 (BioGRID) [PMID 33306668]; GATA4 (BioGRID) [PMID 35182466]; GLDC (BioGRID) [PMID 34244482]; GLI4 (BioGRID) [PMID 33961781]; GPATCH4 (IntAct/BioGRID) [PMID 28514442]; GRAMD4 (BioGRID) [PMID 34841685]; GRB7 (BioGRID) [PMID 34718347]; GRK5 (BioGRID) [PMID 22952844]; GRWD1 (BioGRID) [PMID 29991511]; H1-1 (BioGRID) [PMID 33961781]; H1-2 (BioGRID) [PMID 33961781]; H1-4 (BioGRID) [PMID 33961781]; H1-6 (IntAct/BioGRID) [PMID 28514442, 33961781]; H1-7 (BioGRID) [PMID 33961781]; H2AB2 (BioGRID) [PMID 33961781]; H2AB3 (BioGRID) [PMID 33961781]; H2AC11 (BioGRID) [PMID 33961781]; H2AC13 (BioGRID) [PMID 33961781]; H2AC15 (BioGRID) [PMID 33961781]; H2AC16 (BioGRID) [PMID 33961781]; H2AC17 (BioGRID) [PMID 33961781].
NAT10 interacts with H2AC20 (BioGRID) [PMID 33961781]; H2BC10 (BioGRID) [PMID 34079125]; H2BC4 (BioGRID) [PMID 34079125]; H2BC6 (BioGRID) [PMID 34079125]; H2BC7 (BioGRID) [PMID 34079125]; H2BC8 (BioGRID) [PMID 34079125]; H3-3A (BioGRID) [PMID 36089195]; H3-3B (BioGRID) [PMID 36089195]; H3C1 (IntAct/BioGRID) [PMID 29568061, 36089195]; H3C10 (IntAct/BioGRID) [PMID 29568061, 36089195]; H3C11 (IntAct/BioGRID) [PMID 29568061, 36089195]; H3C12 (IntAct/BioGRID) [PMID 29568061, 36089195]; H3C2 (IntAct/BioGRID) [PMID 29568061, 36089195]; H3C3 (IntAct/BioGRID) [PMID 29568061, 36089195]; H3C4 (IntAct/BioGRID) [PMID 29568061, 36089195]; H3C6 (IntAct/BioGRID) [PMID 29568061, 36089195]; H3C7 (IntAct/BioGRID) [PMID 29568061, 36089195]; H3C8 (IntAct/BioGRID) [PMID 29568061, 36089195]; H4C1 (BioGRID) [PMID 30804502]; H4C11 (BioGRID) [PMID 30804502]; H4C12 (BioGRID) [PMID 30804502]; H4C13 (BioGRID) [PMID 30804502]; H4C14 (BioGRID) [PMID 30804502]; H4C15 (BioGRID) [PMID 30804502]; H4C16 (BioGRID) [PMID 30804502].
NAT10 interacts with H4C2 (BioGRID) [PMID 30804502]; H4C3 (BioGRID) [PMID 30804502]; H4C4 (BioGRID) [PMID 30804502]; H4C5 (BioGRID) [PMID 30804502]; H4C6 (BioGRID) [PMID 30804502]; H4C8 (BioGRID) [PMID 30804502]; H4C9 (BioGRID) [PMID 30804502]; HDAC6 (BioGRID) [PMID 35676659]; HDLBP (BioGRID) [PMID 36244648]; HECTD1 (BioGRID) [PMID 33711283]; HERC2 (BioGRID) [PMID 29511261, 33961781]; HMGB1 (IntAct/BioGRID) [PMID 29721183]; HNF1A (BIND) [PMID 14988562]; HNF4A (BIND) [PMID 14988562]; HNRNPL (BioGRID) [PMID 28611215]; HNRNPU (IntAct/BioGRID) [PMID 26496610]; IBTK (IntAct/BioGRID) [PMID 26496610]; IFI16 (IntAct/BioGRID) [PMID 25665578, 25693804, 31665637]; IMP4 (BioGRID) [PMID 26344197]; ISG15 (BioGRID) [PMID 33024031]; ITGA4 (BioGRID) [PMID 22623428]; JUN (IntAct) [PMID 25609649]; KDR (IntAct/BioGRID) [PMID 35384245]; KIF14 (BioGRID) [PMID 31586073]; KIF20A (BioGRID) [PMID 31586073].
NAT10 interacts with KIF23 (BioGRID) [PMID 31586073]; KLF16 (IntAct/BioGRID) [PMID 35140242]; KRR1 (BioGRID) [PMID 33961781]; LARP7 (BioGRID) [PMID 26725010, 29845934, 33961781]; LASP1 (BioGRID) [PMID 25982273]; LIN28A (IntAct/BioGRID) [PMID 33961781, 34816099]; LIN28B (BioGRID) [PMID 33961781]; LINC00623 (BioGRID) [PMID 35978332]; LMNB1 (BioGRID) [PMID 35271311]; LOXL2 (BioGRID) [PMID 31409639]; LRRK2 (IntAct) [PMID 31046837]; LYAR (IntAct/BioGRID) [PMID 17353931]; MAFB (BioGRID) [PMID 31822558]; MAGEB2 (BioGRID) [PMID 33961781]; MAP2K1 (IntAct/BioGRID) [PMID 31980649]; MAST1 (IntAct/BioGRID) [PMID 32707033]; MCM5 (BioGRID) [PMID 25963833]; MDM2 (BioGRID) [PMID 26882543]; MECOM (BioGRID) [PMID 30462309]; MECP2 (IntAct/BioGRID) [PMID 28514442]; MEN1 (BioGRID) [PMID 35850772]; MERTK (IntAct/BioGRID) [PMID 35384245]; MEX3C (IntAct) [PMID 22863774]; MKRN1 (BioGRID) [PMID 32460013]; MNDA (IntAct/BioGRID) [PMID 25665578].
NAT10 interacts with MORC2 (BioGRID) [PMID 31616951, 32112098]; MTF1 (BioGRID) [PMID 28416769]; MYC (BioGRID) [PMID 29467282, 30415952, 35013218, 36424410, 36708875]; MYCN (BioGRID) [PMID 35013218]; MYLK2 (IntAct/BioGRID) [PMID 31980649]; NAA40 (BioGRID) [PMID 33916271]; NCBP2 (IntAct) [PMID 32960270]; NCBP3 (IntAct) [PMID 32960270]; NCL (IntAct/BioGRID) [PMID 30021884]; NEIL1 (BioGRID) [PMID 33961781]; NEURL4 (IntAct/BioGRID) [PMID 29426014, 33961781]; NFX1 (BioGRID) [PMID 31059266]; NGDN (BioGRID) [PMID 33961781]; NIFK (BioGRID) [PMID 34079125]; NMNAT1 (BioGRID) [PMID 33961781]; NOL10 (IntAct/BioGRID) [PMID 28514442, 33961781]; NOL12 (IntAct/BioGRID) [PMID 26186194, 28514442]; NOP2 (BioGRID) [PMID 26344197]; NOP56 (IntAct/BioGRID) [PMID 26496610, 34079125]; NOP58 (BioGRID) [PMID 26344197]; NPM1 (IntAct/BioGRID) [PMID 26496610]; NPM3 (BioGRID) [PMID 33961781]; NR2C2 (BioGRID) [PMID 30463901]; NTRK1 (BioGRID) [PMID 25921289]; NUDC (IntAct) [PMID 25036637].
NAT10 interacts with NUDCD3 (IntAct) [PMID 25036637]; NUPR1 (BioGRID) [PMID 32780723]; OBSL1 (BioGRID) [PMID 24711643]; OTUB1 (BioGRID) [PMID 18954305]; PARP1 (BioGRID) [PMID 31616951, 34079125]; PCBP1 (BioGRID) [PMID 27684187]; PDGFRA (IntAct/BioGRID) [PMID 35384245]; PDS5A (BioGRID) [PMID 31010829]; PLEKHA4 (BioGRID) [PMID 31091453]; PNMA8A (BioGRID) [PMID 33961781]; POLR1E (BioGRID) [PMID 34079125]; POLR1G (BioGRID) [PMID 34079125]; PPARG (BioGRID) [PMID 30699358]; PPP1R9B (BioGRID) [PMID 34591612]; PRC1 (BioGRID) [PMID 31586073]; PRDM16 (BioGRID) [PMID 30462309]; PRKN (BioGRID) [PMID 35256949, 35509820]; PRMT1 (BioGRID) [PMID 34728620]; RAB11A (IntAct/BioGRID) [PMID 29568061]; RAF1 (BioGRID) [PMID 36244648]; RARA (BioGRID) [PMID 26496610]; RBBP5 (BioGRID) [PMID 28813667]; RBM19 (BioGRID) [PMID 33961781]; RBM28 (BioGRID) [PMID 33961781]; RBM4B (BioGRID) [PMID 33961781].
NAT10 interacts with RC3H1 (BioGRID) [PMID 30209976]; RIGI (BioGRID) [PMID 32513696]; RIOK1 (BioGRID) [PMID 21081503]; RNF113A (BioGRID) [PMID 35819319]; RNF2 (BioGRID) [PMID 24457600]; RPL10 (IntAct/BioGRID) [PMID 26496610, 33961781]; RPL13 (BioGRID) [PMID 33961781]; RPL13A (BioGRID) [PMID 33961781]; RPL17 (BioGRID) [PMID 33961781]; RPL18A (IntAct/BioGRID) [PMID 28514442]; RPL19 (BioGRID) [PMID 33961781]; RPL23A (BioGRID) [PMID 33961781]; RPL23AP32 (BioGRID) [PMID 33961781]; RPL26L1 (BioGRID) [PMID 33961781]; RPL3 (BioGRID) [PMID 33961781]; RPL31 (BioGRID) [PMID 33961781, 34079125]; RPL35 (BioGRID) [PMID 33961781]; RPL4 (BioGRID) [PMID 33961781]; RPL5 (BioGRID) [PMID 26344197, 33961781]; RPLP0 (BioGRID) [PMID 33961781]; RPS10 (BioGRID) [PMID 33961781]; RPS11 (IntAct/BioGRID) [PMID 28514442]; RPS14 (IntAct/BioGRID) [PMID 28514442, 33961781]; RPS19 (BioGRID) [PMID 33961781]; RPS2 (IntAct/BioGRID) [PMID 26186194, 28514442, 30021884, 33961781].
NAT10 interacts with RPS24 (BioGRID) [PMID 34079125]; RPS3 (BioGRID) [PMID 33961781]; RPS3A (BioGRID) [PMID 33961781]; RPS5 (BioGRID) [PMID 26344197]; RPS6 (IntAct/BioGRID) [PMID 29568061, 33961781, 34079125]; RPS6KA2 (BioGRID) [PMID 31678930]; RPS8 (IntAct/BioGRID) [PMID 26186194, 28514442, 33961781]; RPSA (BioGRID) [PMID 33961781]; RPSA2 (BioGRID) [PMID 33961781]; RRP1B (IntAct) [PMID 20926688]; RRP8 (IntAct/BioGRID) [PMID 28514442]; SCARB2 (IntAct/BioGRID) [PMID 30833792]; SELENOM (BioGRID) [PMID 33961781]; SENP3 (BioGRID) [PMID 33961781]; SIRT1 (IntAct/BioGRID) [PMID 19343720]; SIRT6 (BioGRID) [PMID 34244565]; SIRT7 (BioGRID) [PMID 22586326]; SMC3 (BioGRID) [PMID 31010829]; SMC5 (IntAct) [PMID 36373674]; SNCA (BioGRID) [PMID 36634849]; SNORD13 (IntAct) [PMID 25653167]; SOX2 (BioGRID) [PMID 21280222]; SREK1 (BioGRID) [PMID 34133714]; SRPK1 (IntAct/BioGRID) [PMID 26344197, 32707033]; SRPK2 (IntAct/BioGRID) [PMID 32707033].
NAT10 interacts with SRPK3 (IntAct/BioGRID) [PMID 32707033]; SRSF1 (BioGRID) [PMID 33961781]; SRSF4 (BioGRID) [PMID 33961781]; SRSF6 (BioGRID) [PMID 33961781]; SSB (BioGRID) [PMID 26344197]; STAU1 (BioGRID) [PMID 30948266, 36232890]; STIP1 (BioGRID) [PMID 33239621]; SUGT1 (IntAct) [PMID 25036637]; SUMO2 (BioGRID) [PMID 32786267]; SURF6 (BioGRID) [PMID 33961781]; SUZ12 (BioGRID) [PMID 24457600]; SYNCRIP (IntAct/BioGRID) [PMID 26496610]; TEK (IntAct/BioGRID) [PMID 35384245]; TERT (BioGRID) [PMID 18082603]; TFG (IntAct/BioGRID) [PMID 26496610]; TGOLN2 (IntAct/BioGRID) [PMID 29568061]; THUMPD1 (IntAct/BioGRID) [PMID 25653167, 26186194, 28514442, 33961781]; TIPARP (BioGRID) [PMID 35439318]; TNRC6A (BioGRID) [PMID 28813667]; TOP1 (IntAct/BioGRID) [PMID 15848144]; TP53 (BioGRID) [PMID 26882543, 32807901]; TRIM25 (BioGRID) [PMID 29117863]; TRIM31 (BioGRID) [PMID 34650049]; TRIM67 (BioGRID) [PMID 36215168]; TSR1 (BioGRID) [PMID 26344197].
NAT10 interacts with UBC (BioGRID) [PMID 26882543]; UBE2D2 (BioGRID) [PMID 26882543]; UBE2I (BioGRID) [PMID 19596686]; UBE2O (BioGRID) [PMID 36273042]; UBR5 (BioGRID) [PMID 31365120]; USE1 (BioGRID) [PMID 33961781]; USP39 (BioGRID) [PMID 35978332]; USP7 (BioGRID) [PMID 36243803]; UTP20 (BioGRID) [PMID 22939629]; UTP4 (BioGRID) [PMID 34079125]; VCAM1 (IntAct) [PMID 22623428]; VIM (IntAct/BioGRID) [PMID 26496610, 33961781]; VIRMA (BioGRID) [PMID 29507755]; WDR5 (BioGRID) [PMID 33022573]; WWP2 (BioGRID) [PMID 31048545]; XPC (IntAct) [PMID 34591642]; XRCC6 (BioGRID) [PMID 30585729]; YES1 (BioGRID) [PMID 33961781]; ZBTB2 (BioGRID) [PMID 33301849]; ZC3H18 (BioGRID) [PMID 29298432]; ZMYND11 (BioGRID) [PMID 35705031]; ZNF169 (IntAct/BioGRID) [PMID 28514442]; ZNF330 (BioGRID) [PMID 34079125]; ZNF467 (BioGRID) [PMID 33961781]; ZNF512 (IntAct/BioGRID) [PMID 28514442, 33961781].
NAT10 interacts with ZNF668 (BioGRID) [PMID 33961781]; ZRANB1 (BioGRID) [PMID 35944360].